Organism: Saccharomyces cerevisiae S288C
Source: Saccharomyces Genome Database phenotype annotations

Genes whose perturbation gives this phenotype (1):
- CSR2 (Csr2p): null, classical genetics, 44% decrease in the number of pseudohyphal cells compared to wild type PMID:15632429

Phenotype: pseudohyphal growth: decreased (ammonium sulfate)
Parent terms: is a pseudohyphal growth: decreased
